Leopard Syndrome 1
Homo sapiens, DisGeNET, all sources

UMLS: C4551484
Class: Disease or Syndrome

Score 0.3 or more (6):
- PTPN11 (protein tyrosine phosphatase non-receptor type 11)
- RAF1 (Raf-1 proto-oncogene, serine/threonine kinase)
- BRAF (B-Raf proto-oncogene, serine/threonine kinase)
- EPHA2 (EPH receptor A2)
- MAP2K1 (mitogen-activated protein kinase kinase 1)
- PTEN (phosphatase and tensin homolog)
